GO term: dihydropteroate synthase activity
Species: Arabidopsis thaliana
Database: Gene Ontology annotations
Description: Catalysis of the reaction: 2-amino-4-hydroxy-6-hydroxymethyl-7,8-dihydropteridine diphosphate + 4-aminobenzoate = diphosphate + dihydropteroate.
Identifier: GO:0004156
Parent terms: is a transferase activity, transferring alkyl or aryl (other than methyl) groups
Aspect: molecular function
Evidence codes: IBA biological aspect of ancestor; IDA direct assay; IEA electronic annotation

Genes annotated directly (2):
- AT1G69190 (Dihydropterin pyrophosphokinase / Dihydropteroate synthase): enables, IDA PMID:17289662; IEA; IBA
- AT4G30000 (Dihydropterin pyrophosphokinase / Dihydropteroate synthase): enables, IEA; IBA
